Organism: Homo sapiens
Source: Harmonizome dataset Heiser et al., PNAS, 2011 Cell Line Gene Expression Profiles (part 1 of 2)
Set type: cell line
Association: gene-cell line associations by differential expression of gene across cell lines
Measurement: gene expression by microarray

High expression (4059):
ITGA4, COL14A1, SYT2, WNT2, ADGRL3, GPC5, ATXN3L, FAT3, CPXM1, GCNA, PLCL1, MXRA5, MXRA7, SAMD3, IL3RA, ZNF599, FBXL21P, SFRP2, ANKRD20A4P, PCDH18, IL11, DENND2A, ST6GAL2, CD248, TDRD10,
PRAMEF11, OR5H15, NOX4, ADGRA2, DKK3, COL18A1, DNAH14, GAB3, DACT1, FHAD1, RORB, ZNF471, PDGFRB, SH2D3C, SLC24A4, DISC1, RASL12, MGAT5B, PPEF1, KIF26A, KIF26B, DPY19L2P1, DPY19L2P2, TMEM86B, COL5A3,
COL5A1, TTC33, ADAM23, NXF2, OR4M2, OR4M1, OR11K1P, MAGEC2, PJVK, AXIN2, ADAMTS10, RBP7, ZNF483, FLT1, CATSPERT, NPY, SLC10A4, ZNF804A, DCHS1, LIMD2, ZNF699, LGI2, PRSS35, SERPINF1, CUBN,
HEXD, B3GALT2, ANKRD16, SLC5A12, HCRTR2, SEMA5A, OLFM2, CACNA1B, KCNJ6, SHC2, TRPC6, PNMA1, NDST3, WTIP, RHOQ, FBXL7, ADAMTS2, SEPTIN4, EGFLAM, COL4A2, COL4A1, RNF150, RNF157, TBX20, TMEM59L,
PCOLCE, ELAVL3, PPP2R5C, PCDHA8, ACHE, SVEP1, PLCXD1, PTPRO, VIT, ISOC2, MEG3, CLIP3, MEOX2, HCN1, PDE1A, SEMA3D, ADGRB3, TUBB2A, OR4Q3, ST3GAL2, CCDC102B, TMEM119, FAM133A, TTC7B, CDKL5,
ABCA8, LAMA4, KCND1, XKR4, ATCAY, COL3A1, GRID1, OR51E1, OR51E2, HEY1, DPY19L2, FKBP9, AVPR1A, ZNF71, MEGF10, OR2L8, DEFB105A, ARSL, HEYL, EIF4E2, PPP1R12C, SCN1B, CXCL6, CLXN, NLGN4X,
CTAG1B, DIP2A, NR2E1, HGF, DGKB, TUBB2B, FNDC4, RUNX1T1, CRTAC1, MAGEC3, PCDHB6, COL11A1, CAMTA1, GLIS1, PRMT2, DHRSX, SEC61B, OR2T8, NT5M, LHFPL4, ZFX, SRD5A2, TAS2R1, ZNF582, SIRT2,
GTPBP6, MUC8, PROX2, ZNF781, KLC1, DAND5, RAB1A, RASA4, CHRM3, ZNF527, LSM11, PLA2G5, SEMA3A, PPFIA4, TBC1D25, P4HB, FTSJ1, GALNT13, PTPRS, CYB5D2, EBF4, SLIT3, TRIM73, ERFE, HCCS,
SHE, CENPP, HAND2, PRRX2, PKIG, RPL37, CRIPTO, ZNF583, SEPTIN7, LRRC17, PPP2R3B, SEC13, RBM25, WDR45, VCY, NOTUM, CHRM5, HCN2, CRLF1, COL6A2, ETAA1, KIF21B, CYTL1, RSPH10B, PPP1R3F,
CALHM5, ZNF287, USP11, RBM3, EMILIN1, SOX18, ANAPC11, SLC25A33, MAPK8IP1, OR4F17, ZNF788P, CCDC40, PCDHGA2, MS4A13, ARPC4, TRIM66, CCDC39, LRRC3, SNTA1, KIAA1614, RBMX, SELL, MUSK, PITX2, ST8SIA5,
OR4F15, NAP1L3, ZNF674, KCNV1, IL17B, CD1D, LSP1, WDR13, PMCHL2, AHSA2P, RFPL3S, ZNF470, FILIP1L, PRAF2, ATRX, TBXA2R, LIN52, CD99, RHOBTB1, DNAJC18, ELAVL2, SLC30A3, SDK1, CLDN10, FAM43B,
SELENON, INVS, RHD, PLAC9, FMO3, DPY19L3, COL6A1, GLI2, ZNF449, NAP1L6P, METRNL, BACE1, CFHR1, ZNF383, OR6C74, SLC29A4, FBXO38, COL8A2, CEP170, ARL16, DOK6, OR2T33, CLEC5A, OTULINL, COL9A2,
SVBP, DGKK, IFNA17, STAP1, NUDT11, TCEA2, FANCB, ECPAS, ARHGDIA, CDY1B, FBXO44, PTX3, SPANXN1, ZNF182, S100A3, ZNF585A, DEFB131A, ALKBH7, MCAM, ZNF568, NUP85, FBXO43, RAB40A, GPR161, OR2H2,
ANKRD20A2P, TCEAL5, FAT4, OTUD5, ZNF56P, RGS7, CCDC137, UACA, SOBP, DAPL1, WDR70, ZNF557, ZNF492, FRMD4A, GUCY1B1, PCDHB7, ELK1, KCNE4, SPARC, SSX4, PDLIM7, CPZ, ZNF302, DPF1, CIBAR1,
ACTR2, FMNL3, MSH6, MICAL1, SNRPD1, ACOT9, OR8G2P, XPNPEP1, HGSNAT, P4HA3, ZNF519, XCL2, DTL, RPL32, ZRSR2, SPAG11A, PRR9, RSU1, ATP5F1C, TRPC3, MS4A4A, ZNF667, FUNDC2, GRK5, FRG1,
OR2T2, NANOS3, EVC, ALKBH1, AFMID, ALG1, VRK1, ZNF354B, ARHGEF7, DLST, USE1, GYG2, CD5L, TBCB, AK5, MIS12, RPL10, FZD2, MARK3, OBSL1, ZNF461, DMD, SLC25A6, IVNS1ABP, PRPF31,
TFE3, POU6F1, ZNF708, TDRD6, FLI1, RAB6B, MAD2L2, ZNF414, ANKRD9, OR9I1, TTN, TPST2, IFNAR1, IGLV2-11, MACO1, ADAM11, RPL26L1, YLPM1, DHX9, GABARAP, RPS14, PLP2, ANKAR, DPY19L1, SNW1,
PALM, CNOT3, TNFRSF19, RPL39, ZNF585B, STYXL2, GPR137C, IGLV5-48, MTA1, KSR1, ZNF177, LRRC37B, PSMD8, ZNF410, LELP1, DEFB124, PTPN21, CYCS, FBXO47, IRF4, RAP2A, OR2T27, BMP1, RUFY3, SLC8A1,
ZNF85, DISP2, GPRASP1, OR2T5, ZFP28, SOCS3, CHAF1B, DYNC1I1, NLGN4Y, WDR62, HTR2A, NDUFV2, DCLK3, MUC7, FAM86B1, SYPL2, IFNA21, ZNF566, KIAA2013, EML1, PAGE3, IAH1, LGMN, ARHGEF17, ZSCAN23,
ZNF157, IGFBP7, IGSF10, DPPA3, PQBP1, CLDN6, SHOX2, TMEM130, ZNF793, RBMS3, CSHL1, REG3G, IFNGR2, APBA3, PSMC1, ARID3C, DBN1, RP9, ZNF529, HEMK2, YKT6, CPA2, PCDHB4, ZNF286A, MRTFA,
ZNF354C, MYL9, DAAM2, OR10R3P, USP42, LAMB1, USP34, CLK4, GNG10, ZNF189, RRBP1, RASA3, ANKS3, PRAMEF7, UBB, OR2T3, RNF2, TRIM48, LHX9, UBE2S, VENTXP7, FH, DYNLL1, IGF2BP3, HSD11B1L,
DND1, MCOLN1, HDAC6, IGLV2-18, OR5B17, STING1, SNTG2, FAM50A, BASP1, TMCO2, RAB23, PIN4, NXF5, ROCK2, TCEAL3, TCEAL6, ZNF569, SPEG, ADORA2B, CDC42BPB, SRP9, GABPA, RNF14, A3GALT2, CTHRC1,
ZNF486, FCER1A, OR5H1, GRIK2, XPA, DZIP1, POPDC1, CDC25B, OR5D16, HSP90AA1, TTTY6B, ZNF439, EIF1AX, RPS28, SPANXN2, PXDN, KCNT2, RBX1, PIGL, ASPSCR1, PDE6D, ADCY1, NANOGP8, EIF2B2, ARSI,
SYNPO, IGF2BP1, OR5H14, PRDX4, DLGAP3, PRH1, KLHL33, C1QL4, GPKOW, ADAD1, ZNF487, RAC1, TBX1, POLR2J, KPNA2, MBTPS2, FCF1, DMRTC1, GAA, TMLHE, ABCD4, PLOD1, MAFG, LZTS1, HMOX2,
TRAF3, COG1, ACTB, MRC1, SDC2, RFNG, AQP7P2, PRKCA, SULT1C3, KRTAP10-3, VN2R1P, TRIO, TTLL9, OSBPL6, CCM2, ZNF624, KRTAP10-6, ZFP14, B3GAT3, PLAC8L1, TMSB4X, SRA1, VBP1, MICALL2, CDKL2,
ZDBF2, CR1L, OR2L1P, SMS, LILRA1, P3H1, TAF1L, SPAG7, VAMP2, TMEM147, NHEJ1, NDUFA1, RPS4X, OR52B2, NME2P1, HS6ST1, RAB2A, RPL37A, DUS1L, HUS1, MYO15B, KRTAP4-2, SYCE2, RFLNA, CYP4A11,
NPLOC4, COX7B, EDNRA, MAGEB5, GNG4, MEX3D, ZNF426, CPT1B, MAPK7, ENY2, PXDNL, PARVA, DRD5P2, IGLV11-55, PDZD4, PSMA7, MYO7B, RPL36, TFPT, PLGLB1, NNT, DEFB106A, MFNG, MEIS3, VIM,
JAM2, MAP6, ZNF622, ATP5PF, NONO, CEP78, NMS, TLK2, PYCR1, SHROOM4, SNCB, ZNF257, SEC61A2, TAFA2, LIN37, FAM110B, STARD3NL, ZNF181, TOX, TSPAN9, SON, BAHCC1, ADCYAP1, ZNF626, NGEF,
LCAT, HIGD2A, MRC2, LRRC4B, AHRR, MARCHF1, EIF4E, ANOS1, KNCN, EFNB3, MED14, TMCC2, RBM34, PSMA2, ZBTB35, LRIT2, ATPAF1, CCDC74B, ATP5MC3, SLC45A1, TRPC2, BTNL8, LYST, OR2J2, GDI1,
KIF17, RTL8C, GPR135, CDRT15, ZNF93, SLC35A4, UNC13C, PAFAH1B1, HNRNPL, HGS, RASSF4, DNM3, KLHL7, QRICH2, CCIN, LRRC4C, E2F6, FAM3A, OLFML2A, RNF215, SEL1L2, PCSK1N, GPM6A, CPNE2, CLCN5,
VCX3B, CCDC127, PICALM, COLEC12, OR2L3, CHRFAM7A, SIPA1L2, OR51J1, MS4A3, MEIG1, GPS1, FMO1, RPL26, MPPE1, AHDC1, DEFB104A, OLFML2B, TPTE2, VCX3A, PCDHB14, VSIG8, SPANXN4, HSF2BP, TPM1, ELOA3P,
KCNA1, PCDH17, NUDT17, PAIP1, AOAH, UBE2F, USP9X, YWHAQ, OR7E19P, DYNC1I2, OR4C46, BOK, EVI5L, RRAS2, F2R, PRKACA, CABP5, JPH2, PGS1, KRTAP4-12, GALK1, CPA5, MYH1, PDGFD, CCL2,
CDRT4, OR6P1, FAM90A25P, SNRPE, PLXDC1, ZNF423, AUP1, NID1, TMEM44, NKAP, RBM42, FBXO17, PSMC2, ZC3H11A, ZNF493, CHN1, ZNF565, LCE1C, WNT3A, XRCC3, TMED10, MSRB3, POLA1, GRIPAP1, ARGFX,
RGS21, GRIN3B, GCNT7, VCX2, BCAP29, NUAK1, EVX2, CRYZL1, ATG2B, AADACL3, ADAMTS13, WDR38, ZNF69, MCM4, RPL9P7, POLD2, PHKA2, ZSWIM6, TWIST1, RPL28, UNK, CALD1, CRISPLD1, IL10RB, PRAMEF8,
PCYT2, CHAF1A, LAS1L, ADAMTS12, FRMD6, DNAH17, IGLC2, OR2A1, COX6B1, TSLIG1, ASMTL, PLA2G7, COX7A2, AMBN, FAM90A1, UNC5C, RLN3, CAND2, TRDN, ZNF628, GPR132, UBTD1, FREM3, ZFAND5, KRTAP4-5,
FAM24A, XKR7, SH2D5, KRTAP4-4, THOC2, KCNIP4, NKX1-1, OR5K4, LIPM, DOK3, PFN1, ADCY9, UXT, LRRC24, HS3ST3B1, TSEN34, EIF3K, MME, TFDP3, AQP12B, ZNF558, TMED9, APOO, C1QBP, PCDHB3,
DUXA, RBM10, HSF5, PTCH1, OTUD3, CDKL4, NANOS2, TAF1, MIB1, ELOC, MOSPD2, EMILIN2, NECTIN3, TTLL13, SUMO3, NDUFV3, CFHR2, MAPKBP1, ACSM2B, ATF2, VPS54, PEPD, UHRF1, MBD3L2, MAGED4B,
NFU1, LZIC, IGLV2-8, HSPA8, POMT2, BSX, DHRS7C, PGF, NUTF2, KCTD19, MOV10L1, SPTLC1, OR5H2, CALML6, OPN4, HSP90AB6P, TUBA3C, ADAMTS16, KLHL15, SENP5, EBF1, ZNF18, ITGA11, CFC1, LMNA,
SUMO2, KRTAP5-5, ANKRD13C-DT, LEFTY2, FBXO10, ANKRD55, SLC47A1, HLA-F, GAB4, JMJD6, GALNT2, MRPL54, TAF7, PLPP1, OR10H5, LAMA2, KIAA1586, MID1, DNM1, HLA-J, SUB1, LIFR, PRAMEF12, PRAMEF6, DNAJC8,
ASB11, ZNF679, RPS4Y1, ACP5, AKT3, RCAN2, ADAMTS7, CHODL, TIMP2, CCDC3, ZIC1, SEPTIN11, FMN2, GPR155, ADGRG2, DEFB107A, LINGO1, ICOSLG, PKNOX2, CCT8, VCX, NMT2, LGR5, DAB1, TMEFF1,
SYN1, AJAP1, GREM1, NLRP11, NPTX2, ABI3BP, LUM, SNAP25, NXPH2, SCN2A, TMEM26, ADAMTS5, TPTE, BAALC, LDB2, GLIS3, SPANXA1, MYOCD, SPANXC, KLHL4, ACTC1, GDF5-AS1, TARDBP, IGLV1-50, ALX1,
FNDC1, DISP1, SIVA1, DYRK2, CLIC2, ADAMTS14, DEFB130A, SSX7, SLITRK1, RPL38, OCA2, GABRG2, KIT, CHCHD3, NEK10, SLITRK5, GPR149, ITSN1, ZNF594, MAP4K1, ALDH1A2, PRKG1, RNF167, FSTL5, GRIP2,
SGCE, PIGF, ANKRD24, COX19, TMEFF2, UQCRFS1, RAMP1, BOLA2, NKX2-4, PPIA, ARID5A, RNF175, FNDC5, ACSL6, ATP6V0E1, ZNF507, TGIF2LX, ZNF875, EIF5, ZNF136, BTF3, PHLDB1, AURKAIP1, RPS15, FUNDC1,
PLCZ1, ZNF292, OR10A3, FBXW11, EHBP1L1, SYT6, SULT6B1, TSPAN5, APLN, MAP7D2, TGIF2LY, OR2L2, WIPF1, CCNE1, KCNIP3, STATH, SETD4, ANKS6, GLP2R, GIPC3, PDCD5, BIRC5, OR1E2, MORF4, HACD1,
EXOSC10, PTK7, ZKSCAN5, FOXN3, NADK, BAG5, ACSM2A, CNGA4, DIP2C, INTS7, SMPD1, NDUFB3, TPM4, JAGN1, ABCA10, EWSR1, RPS15A, UGT2B7, HECW2, ZEB2, RNF20, ADAMTS3, CH25H, OR2M2, ELP1,
NDEL1, CEP68, ARHGDIG, RNF25, SHOX, RAD9B, ENO1, AP1S2, IGLV3-27, CHRDL2, PDCL3, OBSCN, CCDC136, CNN2, ZNF354A, TTTY9A, COL24A1, RASSF8, C1QL3, COQ6, BICC1, NAPSB, KCNH3, POM121L2, GRK1,
OR2T34, KRTAP9-8, RPS20, TRIM65, MDH1, NHLH2, RBMX2, CLPP, HOXA13, DUSP28, DOK1, ITGAD, SV2A, CEACAM4, LRFN3, YY2, ISCA1, RPL7, ATP5PD, TSPAN11, CACNA1G, CPN1, STK32B, FBLN5, RCN1,
EXOSC9, EMILIN3, DIO3, ATP5PO, LPA, CDC42, DMRTA2, KRT10-AS1, KCNG3, VPS16, FSTL1, NAP1L1, SLC35D2, KRTAP9-2, UBA52, ARL6IP4, PCDHA2, ADAM19, AQP7, TTYH3, NKX2-6, SARS2, CGB2, HMCN1, HMGCLL1,
ZNF714, GLRA4, ASB9, BOLA3, POLE4, UBE2G1, ACTA2, UBL5, IFNA1, MLLT1, ARRDC5, RANBP3L, IGHA1, TCERG1, GOLGA8G, ETV2, WDR86, ZFR, LAYN, SRP68, FEZ2, SERINC4, FANCL, MATN3, DDX3X,
ARAF, NUP42, PSMB6, RNF216, ABI2, ZFYVE1, GPX7, PAPLN, DNAL1, USP25, OR1S2, PIK3CD, SPRY3, LRP3, NANOG, SPRED3, IGLV5-37, TBL1Y, RPL35A, SAP30L, KLHL9, SETD5, CYP46A1, PIGA, FSD2,
ZNF43, ZNF260, SPIRE1, AKR1C8, AGTR1, SEC14L1, CCNL2, ATP5MK, BPY2, OSGEPL1, PACS2, COMMD1, ARSH, ZNF20, SIGLEC14, LCE3B, NTRK1, HARS1, GJA8, PHF2, OR2S2, SCNN1D, PPP2R5B, AADACL4, PORCN,
TNN, ZNF479, HPD, CACNA2D1, HDAC3, EFNA2, TGFB1I1, CTNNAL1, RPTN, TLE4, SMIM43, KRTAP6-3, MATR3, HFM1, RCN3, NRXN2, PRB1, RNF130, PTDSS2, PCGF6, DNAH12, SUSD5, KRABD2, VN1R4, ZNF420,
IL33, TXN2, TERF1, CNIH4, SH3PXD2B, FAHD2B, ANKRD50, SLC6A17, URB1, FCRLA, POGLUT2, ZRSR2P1, NPC2, MOXD1, NACA, SOHLH1, LOXL1, FOXL2, GOT1L1, SEMA6B, HDX, ATXN7L3, OR2T35, ZNF300, PRELID1,
CDCA4, MCFD2, ARHGAP42, EEF1B2, RNH1, FSTL3, PAG1, COX11, OR5D18, FAM87B, IL7R, CDY1, MEGF6, FAHD2A, TAGLN2, KRTAP10-4, BPI, GPSM3, FGF18, ZC3H14, MRPL15, OR5D3, ZNF358, SYAP1, RBM27,
ZNF251, ZNF275, TBCE, RPS6, VPS4A, PFN3, ZNF382, KRTAP4-7, TTC24, RPL18A, PCBP3, IGKV4-1, CUTA, SRBD1, ASB3, ZNF658B, KIF5C, PKD2, CARHSP1, AFF2, PMM2, CTRB1, DLX1, PTPDC1, YIF1B,
EHD3, PRB3, COL28A1, DENND2B, RPL36A, ZNF655, OTOG, SEPHS1, SLC8A2, ATXN7L1, TK1, YPEL5, MSTO1, LILRB2, SUMO1, ZNF391, GDI2, CHRNA7, SURF4, ADA, DIRAS3, PALS2, NBPF22P, CCDC74A, ZNF266,
FYN, ADGRA3, DDX24, TTBK1, DPYSL4, PTP4A2, TRAV20, AGK, RBMY1D, CACNB2, TUBA1A, ARPC1A, NTNG2, SPN, TATDN1, RTL3, PGA5, ICA1L, RAD1, DNAH6, CTSO, P2RY8, TRPC1, MED11, OR6B2,
WDFY1, TGFB1, TMEM132B, CMTM3, KCNT1, HLA-B, NLGN2, SMR3A, NACAD, CFH, PTPRQ, ZNF169, OR5F1, TMEM82, FOXD4L1, APBB1, ZNF317, DNAJC9, ZC3H12B, TXN, OR2AP1, C9, TYRO3, MXD3, WIZ,
ANK1, NDN, HARS2, CRTAP, ZNF484, OR2Y1, MAST3, PGA3, NOBOX, GNAL, CROCC, MST1, ATOX1, COPS7B, LIG4, MRPS12, MRPS7, PMS2, FER1L6, ISCA2, FBLN2, UBN1, ZIK1, LAPTM4A, BBS9,
GDNF, WDR1, CDH6, KRTAP9-9, INPP1, GRAMD1A, HLA-DPB1, ORAI2, LPGAT1, ZNF706, HSPB3, PRDM2, OR5B2, PRAMEF10, DGUOK, ZNF81, IGLL1, FAM20A, TSPAN2, ING3, KDELR2, CYP4A22, TXNRD3, NUDT19, ELOA3BP,
UCN, FMO2, THAP3, RAB12, NKAPL, ZSCAN20, CYP2U1, IL27, ZNF146, NCF1, FRAS1, EIF5A, TSPY1, FBN2, TRIP11, LLGL1, CHM, HEG1, RALA, MYL4, EYA1, PDHA1, P2RX7, LSM5, CENPO,
RPS17, JPH3, MLLT11, MRPL33, OR8G1, SNAP91, APLP1, MKRN2, OR10AG1, SMO, TRIM43, CCL4, OR11G2, ARPC2, SLFN12, BFSP1, CHD5, SENP3, KCNIP1, NCF1C, OR2T10, DCLK2, COL5A2, ATP8B3, LENG1,
XKRYP7, DRC8, ZNF681, GRIN3A, ATP2B4, TRAPPC5, NDST1, MYL3, TAS1R3, ZCWPW2, SPATA21, ANTXR1, ZNF345, ARFGAP1, ANKRD27, WIPI2, GNG2, RAI14, CCDC22, KRT38, LILRA3, LILRA6, PNPLA6, IFNAR2, LILRA4,
COL1A1, DMTF1, B4GALT7, SLC2A6, LCE1D, SPATA7, AKAP13, GPR108, S100A5, CDY2A, RGS7BP, CRMP1, ARSJ, PRKCSH, ACTG1, MYBL1, FCHSD2, FBXL15, ZDHHC4, CCL26, TCEA1, LGTN, SLC36A1, FBXO4, RAP1B,
GLIS2, BACH1, CHST2, OR2T1, SPIN2A, KIAA1191, EXT1, IL9R, NUDCD3, LAMC3, TTC3, CACNA1C, ZNF430, DSCR9, NBPF7P, HMX3, CYP2F1, PF4, SATL1, OR10G3, DYNLT3, IRAK2, HTR1B, PGAM2, GPRC5C,
TMEM89, TRIM61, EEF1A1, EIF4A3, COCH, OXCT2, TIGD7, PIMREG, OCRL, PRKD3, MYH7B, PRDM12, CHCHD7, ZNF682, H2AZ1, SRPRB, MAP4K3, TIMM8B, PCDHA7, IGLV2-33, RYR3, CCDC107, COX7A2L, HIGD1B, LYPD1,
RNF122, FER1L5, TOMM7, SMYD3, IQSEC3, FANCC, TMEM161A, CCT4, TAX1BP3, UBE2NL, SRGAP2, LYZL2, AQP12A, DGCR6, CNPY1, MGAT4C, DAZ2, SRM, SRD5A1, ANP32B, LY96, RPS6KC1, MPHOSPH10, ABCB10, STRC,
LYZL1, RNF187, UBE2Q2, DPT, HOXA4, PLEKHA2, MYO16, DOCK2, PDE3A, TRPM8, ALPK2, BTBD7, LRRC7, CDH12, ITM2A, PLXNC1, VCAM1, OR4N4, GRID2, INS, CEP126, DDX53, LGI1, DNASE1L1, BEX1,
FBXO11, KIR2DL1, SPOCK1, CCNYL1, AKAP12, GPR156, UQCRB, ASNSD1, KCNN1, TCF23, MGAT3, TPSAB1, RAD18, MUC3A, STAMBP, SDHA, AGRP, PSG11, KIFAP3, UBE2E3, SPANXD, CHCHD2, NT5C, CDC27, JCAD,
PAPOLA, PFDN1, COPS5, NCBP2, NUDC, TTC28, ZZEF1, TINAG, SEM1, NXN, CCDC57, DEFA6, SLC18A1, CD81, IFNA7, TIGD1, PHC1, UBTD2, GNAO1, TIMM17B, DDR2, ZNF738, RPL3, THPO, KPRP,
MINPP1, RFPL2, SNRPG, ACTR3, RHOG, IL1RAPL1, KDELR3, MYL6, WNT5B, COPS3, RHOXF2, PTP4A3, NAALAD2, ZNF790, CYP2A7, NBR2, LIN28B, TCP10L3, UFD1, GRAP, NT5DC4, HES4, MAGEB16, UBE2V2, NARF,
LRP4, DCUN1D4, RAB30, DEFB121, LCN12, ZNF66, MMP2, FCGRT, DPH3, UGT2A3, CTDSPL2, ZNF12, DELE1, DYNLT1, GLRX5, SCRT1, KLF7, CDC42BPA, PRRT2, CFAP65, PNMA2, P4HA2, HMGN1, GBX1, PDZD11,
MEST, RPS9, ATG4D, ADAMTSL5, HCST, FOXD4, PABPN1, GULP1, ZBTB40, RPS21, IL2RA, TNRC6C, GPRASP3, MESP2, PALM2AKAP2, POFUT4, SLC71A3P, LRRC30, NRBP1, ARL8B, KIF2A, FBXL5, SEC61G, TRIM52, JAZF1,
BTG3, GABRB3, ZFHX4, DBF4, TWSG1, NUDT5, SLC22A17, LMBRD2, ADH5, LGI3, TRIM71, GAS1, PTGDS, CUL4B, POLR2I, CGB3, STK25, RAB41, TIMP1, ZNF100, EXOC7, PAPOLG, MN1, ZC3H12D, ZBTB4,
TPST1, RIN3, ILK, TAF5L, YWHAE, MAFA, CAPZA2, H2AZ2, SH2B2, PEG3, PRAMEF15, RBM17, TRBV3-1, CLEC4GP1, PMCHL1, E2F1, ITGA1, GNAI1, NMNAT1, CD96, AFAP1L2, GNA14, TUBA1B, PCDHB10, IL13RA2,
LYPD6, MEMO1, KCNQ2, NKD2, KIR2DL4, TRIM50, CNOT9, FN1, OR4C45, SYT15, RPE, TUBA3E, COPE, DYNC1LI1, RGL1, SEMA5B, SRR, TUBB6, KRT37, DERL2, ZNF491, PRDM7, UNCX, ZNF570, ZNF567,
KRTAP4-9, ADAMTSL2, POP4, NUP133, CLDN22, SLC35E4, TMEM131, SEC31A, EPHB2, RBMY2BP, MC5R, PIGH, FLT4, SGTB, CLIP2, OGT, YRDC, ZC3H8, IGHG1, SLC71A2, PABPC5, SOCS1, PGGHG, MRPL36, PGRMC2,
SPRN, GSPT2, APOBEC3C, DTX1, SLC41A1, MTIF2, TNPO1, DGCR6L, PRCP, RPL31, DMBX1, AHCTF1, OR5B3, TRIB2, ADNP, ECHDC3, KCTD15, KCNJ8, CFAP74, MCTS1, DPRX, MYH10, BTN3A3, MTRF1L, TNFRSF1B,
NUDT10, ATP6AP2, CTNNBIP1, ISX, NPR3, UBE2A, HADHA, NIPSNAP3B, LSM14A, MLH3, PRR16, NRXN1, LOXL2, NME1, CALCRL, DENND10, PRCD, PPIB, GREM2, MRPL55, SNX22, MPP1, F2RL1, RAF1, RPL39L,
PHTF2, DDX49, IRAK3, BNC2, ACAN, LRPAP1, ZNF559, OR4F4, NUDT14, PRY, KRTAP5-1, DNAJB13, ZNF440, LRRC32, ONECUT3, LMAN2, FKBP7, PELI1, MRPL50, HES5, SPAG8, FOXB2, TSPY2, HSFY1, CDH15,
TMEM50A, UTP14A, HTRA1, COIL, TMPRSS7, MRTFB, IGLV3-22, STAG3, OC90, UGT2B4, ZDHHC14, SLC38A6, EVL, OR5T1, MMP24, MRPL22, RNF151, GUCY1A2, ECM2, NPHS1, MPP4, KCNQ1DN, SGMS2, PHF24, FLNC,
LMTK1, PCID2, ABHD13, HBA1, HSPA14, DPM1, SCARF2, OR5H6, GFPT2, CD70, DRG2, SARM1, CCL7, SLC35F4, FAM131C, OR4B1, HSF1, CLPTM1L, GBX2, BEGAIN, RGS9, ZFP90, SH3BGRL3, SOCS5, S100A6,
SLC36A4, TAF3, F13A1, DKK2, HDAC8, ARSD, HNRNPU, GOLGA8B, GPRASP2, TMEM52, CEACAM16, DLX2, MCM10, RUNX3, CYP20A1, NOL11, OR2M7, CAMK4, NEU4, RPS7, CIAO2B, FILIP1, RPLP0, BRD10, CLCN4,
GOLGA8A, SH3GLB1, SYT14, ZCRB1, GOLGA5, BGN, FABP1, RSPO3, BCCIP, SLC35D3, BIN1, TIAM2, U2AF1L4, GPR153, PSEN1, MXRA8, SPSB4, XPO1, HDAC4, HCP5, KIFC3, NAV1, OLA1, STX12, DOCK11,
PAQR8, GLRX3, BMP8A, ZNF443, SYN2, RAMP2, SLC9A4, MAP2K4, PWP2, CCDC34, MFGE8, UBE2E2, POLR2F, SIGLEC11, CHRD, L1CAM, HS3ST3A1, SLC18A3, PNMA6B, LCE2B, OFD1, IFNA10, OR5E1P, RAB40B, SPANXN3,
VCAN, MAD2L1, UNC13A, IGHG2, ITM2C, PPP4R1, SANBR, SLC16A11, LCE5A, THSD7B, PSMD1, SLC1A3, PCDHB13, TM2D2, PNMA6A, AAK1, U2AF1, PEX12, MOBP, ZNF121, EYA4, USP2, HLX, ADAMTS15, ATP5MC2,
KIRREL2, TBX18, ORMDL1, CALU, TMEM17, PBX4, LCE4A, MAD1L1, LMX1A, COL25A1, RPS8, ANXA5, SSTR5, LENG8, CDK3, PHYHIPL, AFG3L2, HMCN2, CPXCR1, ITGAV, GRIK4, VAPA, ITGA9, SSX5, TBX15,
RGS22, UBE2N, IGLV1-36, STXBP5L, MED26, ENPP2, SV2C, SPOCD1, DCN, ST13, OR2T4, EPHA5, KRTAP10-11, SORBS2, SLC39A13, ZYG11B, KIF3C, LDLRAD2, HOXD10, SPACA5B, INA, GAL3ST4, PRRX1, CHIC1, LYPLA1,
LRCH3, RANBP1, CYP27A1, MPDU1, GPHRB, ARL2BP, CDO1, LRRC37A3, FAM43A, SSX9P, MFSD11, ROBO2, OR2AJ1, COQ10B, SYDE1, LMTK3, GLT1D1, CARS2, BTBD6, TIAL1, CLCN6, TNFAIP6, SNRPB2, SAP30BP, F2RL2,
SCO2, FMO6P, RHBDF2, MAP9, DEUP1, CD276, OR2T29, KCNMB3, TRO, ZNF561, SAMD14, DEFB123, PEA15, IFT57, MRPL39, GTF2A2, OR7D2, TRAF5, GPR31, AGRN, RNASE13, ERGIC3, INPP5B, LIPJ, PODNL1,
NBPF10, CEACAM3, BPTF, NXNL2, MED9, TNFRSF13B, KRT8P12, SCG2, MTR, KRTAP5-6, RPL15, DCHS2, CTAG2, CDKN1C, PLEKHA8, ARL13A, CEP295, IGKV1-5, HMX2, DEGS1, SMARCA1, DIPK1B, VASH1, RUNX2, PTDSS1,
RFPL3, RTL8A, SORCS2, DUSP10, PSMC5, ZNF608, SETD1A, HNMT, ZNF562, SEPTIN5, WDR82P1, RUFY2, RTN4, KRTAP5-9, CCL3, MRPS18C, MMP16, G3BP1, SH3KBP1, KRTAP5-7, NTNG1, MLC1, HP, SLC35B4, ARL4A,
PROS1, ZNRF3, STIM1, SYP, SLC38A12, LPIN3, KRTAP5-3, SNAI2, C1QTNF12, UTP18, LILRB1, TEKT4, RBM4B, ZSCAN12, SNAI3, ZNF787, JAG1, SSBP3, D2HGDH, PMM1, PGLS, EEF1D, IFITM3, CORT, DIRAS1,
FBN1, CSNK2A1, THEM4, CEBPG, USP35, ALOX12, KIR3DL2, GPR137, SIM1, XRCC5, TMEM120A, TGDS, NOTCH3, BARX1, MELTF, FRZB, RPS10, CCT7, INHBA, RPL30, SND1, ZNF442, NAB2, HEXA, NIF3L1,
ARHGAP24, MEX3B, RBMY1J, CCT5, AMPH, MRPS24, ZNF700, ZNF253, CSNK1D, SLC5A9, ZNF429, ARMCX4, HES3, HBG2, GUCA2B, BCAR1, GOSR2, CD300A, CYP7B1, ATAD2B, RNASEH1, ROR2, SUPT7L, RPGRIP1L, PRDM6,
DLG1, HOXD8, ZNF563, TMED8, ATXN3, TIMM23, RPL41, DET1, MEIS1, CR1, FANCD2, KIF1B, LAMP2, TXNDC17, CCDC126, ZNF30, RTL8B, ZFTRAF1, RAB24, HYCC1, PFN4, RRM2, ING5, ITGB3, ATAD3C,
DENND10P1, OR4C13, CEBPZ, OR13C5, SUV39H2, DPM3, SLC35F1, AQP9, RETREG2, RDX, NOD1, PSMG3, OLFML3, GPR17, SNRPN, COL21A1, OR4N5, TDP1, ZNF273, OR2T11, MAP1LC3A, SEC11A, SOD1, SNX17, SSTR2,
ADH1A, EXO1, FARP1, CNTROB, TRAM2, PCBP2, SLC10A5, OR2G6, PHF14, FXR2, RBM22, IQCF1, RHBDL3, PVRIG, KCTD12, CD8B, RPS3A, AHSA1, KRT42P, TOMM20, MAP3K3, TEX28, TFPI, HOXB13, TRAPPC1,
OR4F5, PRELID2, PSMB9, GSTZ1, CKB, DMRTA1, SMARCB1, SPRR2D, FAM135B, MAPK8IP2, NCAPH2, ZNF496, GPLD1, UGT3A2, SHF, BRPF3, FRMPD4, IPO7, ZNF135, LRRC38, DDX5, ANXA2, SNAI1, KCTD17, PPP1R14A,
PCDHB11, PKNOX1, DAB2, MUM1, UTRN, KRTAP12-2, NFAT5, NBPF15, PDE2A, CYLC1, BRSK1, CCDC14, PLEKHM2, BRCC3, PHF10, MUC2, RPLP2, OR5B21, PLXND1, PSG2, QTMAN, SNRPC, POPDC2, SLC4A1AP, TNS3,
B4GALNT4, TCHHL1, IGLC1, SYT1, FOXE1, NPBWR1, PIGY, WIPF3, BCHE, FCGR2A, MFN2, ATP5MF, RCOR1, NSL1, SATB2, KRTAP4-3, VDAC3, APOA4, SPECC1, POMGNT1, NMBR, NOMO2, GUCY1A1, MRPS17, OCM,
CCNE2, CRIM1, CCR2, ZNF669, RECK, HSD17B14, MYH15, ASMT, MED27, NAPG, MSGN1, RPS26, NUP155, ANKRD49, RSPO4, SPHK1, B3GALT1, SCRN1, DYSF, DZIP1L, FHOD3, ADAM18, DCUN1D2, UGT2B10, UBAC2,
KRTAP10-2, ZNF675, DAGLB, ATP5MG, NEDD8, DEFB108B, POMC, NPM2, RGS17, CCT6A, SCML1, PHF20L1, OR7C2, TAFA5, ATF1, RARS1, HSP90B2P, CRBN, MIX23, MED7, TGFBR1, SVOP, AFAP1, TUBG2, BMP2KL,
SPANXN5, SSR2, ADCK2, IFNA6, DKC1, FHL1, AGBL3, DRD1, SLC25A27, GINS4, TRIAP1, OR6C75, COXFA4, PAX6, HTR6, GPR22, RRAGD, BRD9, BDNF, MMD, RBM41, LAMC1, LYNX1, PRAMEF17, ABCC4,
RPL7A, RHOXF2B, OR2J1, ZFP30, MYH16, ENTPD5, TRGV11, ZNF789, PAEP, INE1, KLHL12, LCE2A, GFRA2, KRTAP13-4, MCOLN3, PPP1R12A, DIRC1, CEP192, LCE3E, DOCK10, TAFA1, TRAK2, DDX56, BLOC1S1, L3MBTL3,
PSMC6, WNT3, SEMA6C, RBPMS2, DNAH1, GPC2, DVL1, MUC15, OR10A2, LEMD2, RAB11FIP2, VCL, ANKIB1, MRGPRG, LHFPL6, ZKSCAN2, KIR3DL1, POSTN, GYPC, ASB14, RPL10L, SCN5A, HSFX1, GPATCH2, RPS26P10,
PCDHB18P, DDX6, UXS1, PPIL3, NEXN, NOL8, ZNF124, AP2M1, DDN, ZNF618, ZNF254, MGAT1, LGALS1, PYY, PEF1, RBMY1A1, IFITM5, HAS2, DUX4, RFPL4A, CCNYL2, PTH2R, HOXD13, EPHA3, ADAMTSL1,
KRTAP5-10, SPARCL1, PAGE2, LUZP2, APCDD1, ANKRD7, GADD45GIP1, PSEN2, PTPN2, SP140, SEPTIN6, STAT5A, FARSB, SSX2, GGA3, ANAPC4, PCDHB12, PSMD12, WNK3, ACTR1A, RPS27, LNPK, HSP90AB4P, ZNF771, SLC26A10P,
VASH2, DCTN4, DPPA5, RTL1, BRD4, DBX1, DNAJB5, CFI, EIF2S3, RPL22, PCGF1, CWC15, TTC31, TTC21B, SUSD4, NIPSNAP2, CTXN3, CCDC124, CCNG1, EDEM1, XCL1, CYP11A1, LRTM2, UBLCP1, SLC7A10,
PPP1R12B, NDUFA13, EHBP1, ACP1, ENTPD1, SSX8P, PPM1F, ZNF670, CALHM4, TYRP1, PPP1R14B, GNG11, ERBIN, RAB8A, GH2, FOXK1, IL7, CRLS1, ZNF506, STK10, CEP152, MRPS6, HSP90AB2P, PLG, HECTD2,
TRPV1, IFT74, HSPE1, ANKRD12, USP22, SURF1, KIF6, SYNPO2, UCKL1, PFDN4, ZNF319, NBPF14, SLITRK3, ACOX1, TRIM9, DONSON, PF4V1, SSX3, DRG1, MCF2L2, MRPL17, GPR176, FOXD4L3, GTF2F1, PLEKHO1,
GABRA5, ANKRD44, TRIM64, NPHP3, MRPL35, GHR, NASP, GNB5, ADGRB2, ADGRB1, IDUA, SAT2, LAIR2, PIP4P2, RPS12, USP16, NKX6-1, TTC19, ARMC1, RARRES2, IGHG4, OR2A14, TSPAN3, MTCP1, PLOD2,
YWHAZ, PDAP1, IARS1, CYP2A6, KCTD2, DRD2, AASS, USP37, UBE2L3, IGKV2-24, CCDC33, INSC, CAMK2N2, TBC1D12, RHOJ, BMPER, CXCL12, MYLK, ZNF14, TUBA1C, NTRK3, SPP2, CSMD1, OR2M1P, PEMT,
ZNF709, SPRR2F, LRIG3, COL7A1, VEZF1, KCNH4, NPPC, B3GLCT, PGAM4, CMKLR1, SPRR2E, METTL2B, NDUFB2, EIF4A1, SLCO5A1, LARP7, PIK3R5, CPEB1, LOH12CR2, HRH1, TMSB10, DDT, YIPF4, S100A7P3, HASPIN,
STX18, LTBP2, H2AC20, PCOLCE2, TARS3, SPDYC, SMAD3, PRSS23, AGPAT4, MAGEA9, RBM4, SNCA, LHB, WASHC2C, GEMIN8, GATA5, CNGA3, SGCD, FLCN, RFLNB, PLCD4, CLUL1, QTGAL, DLG4, DDX42,
NOMO3, TAGLN, OPTN, ANKRD6, RAB8B, COL12A1, FBH1, BTF3L4, IGHG3, RNF144A, NCOA1, OR6C65, NENF, EXOC6B, CD63, DRGX, RPL8, CPSF2, CLDND1, TMEM43, NF1, SNPH, IGKC, UNC119B, HS3ST6,
PSAPL1, DDX41, PKD1, HBG1, ANKDD1A, KIN, CATSPER4, TSHZ3, OR2A5, TCEAL2, OR2F1, RFPL4B, TMEM186, TYRL, B3GALT6, RPL23, TMEM171, OR10AD1, TRGV5, SPATA19, ANK2, CGB1, H2AC14, RSRC1, NRN1,
ZNF648, BMP5, PBX2, PCTP, KIRREL1, GAGE1, WASF2, SFXN3, GRIN1, FKBP1B, S100A4, NDUFB1, DHX40, CYP2G1P, RIC8B, OGG1, HEATR5B, SLC35A2, OSTM1, FAM9B, ENOX1, ADAM12, LIX1L, ARL4C, FLG,
NBPF3, KLF11, CLK1, SLCO2A1, IFNA14, LYRM2, HMGB4, TRIM37, SAMD13, RECQL, COMMD4, API5, SUSD1, TMEM45A, TMEM126A, SSB, NBPF8, PODN, EML4, DEFA7P, PAQR6, RAB31, SAMD9L, ANXA6, ODAD1,
SIGLEC5, TTL, CALR, FAM27E5, IGLV3-9, MAPRE1, LSM10, NANOGP1, IGLV3-16, H2AC8, PLEKHA3, ROCK1, SYTL5, MTHFD2, PRIM2, ATAD3A, VPS26B, PCNA, CLIC4, NCBP1, FBLIM1, PCNX2, LSM12, SEPTIN14, SPRR2B,
LCE2D, TYK2, WSB1, HEPHL1, LY6H, CDH11, PSMD10, BACH2, ABHD2, ZNF431, HHIP, DVL2, CSPP1, NDUFB7, CLLU1-AS1, CCL25, RBM44, TSPAN18, WASHC2A, TMEM121, NUP205, TENT5B, TAS2R42, PLCG1, LCE2C,
BOP1, RPL27, EVI2B, ZNF763, COL19A1, YWHAH, PLCL2, TLN1, STX2, CAPNS1, RPL27A, ZNF207, RPL5, MRAS, SGIP1, SCCPDH, BRI3, PGAM1, GK, EIF4H, PLOD3, CHST12, RPS3, PMP22, XAGE2

Gene set: MDAMB157
disease: carcinoma (mammary gland primary) (Cell Line Ontology, CLO_0007632)
